Organism: Homo sapiens
Source: Enrichr library lncHUB lncRNA Co-Expression
Set type: genes whose expression correlates most with the named gene across public RNA-seq samples
Resource: https://amp.pharm.mssm.edu/lnchub/

Genes (100):
- ACYP2 (acylphosphatase 2)
- ADAMTS17 (ADAM metallopeptidase with thrombospondin type 1 motif 17)
- ALDOC (aldolase, fructose-bisphosphate C)
- AQP1 (aquaporin 1 (Colton blood group))
- ATP1A2 (ATPase Na+/K+ transporting subunit alpha 2)
- B3GAT2 (beta-1,3-glucuronyltransferase 2)
- B3GLCT (beta 3-glucosyltransferase)
- BPIFB4 (BPI fold containing family B member 4)
- C10orf105 (chromosome 10 open reading frame 105)
- C3orf80 (chromosome 3 open reading frame 80)
- C7orf57 (chromosome 7 open reading frame 57)
- CA3 (carbonic anhydrase 3)
- CA5B (carbonic anhydrase 5B)
- CCDC121 (coiled-coil domain containing 121)
- CCDC163 (CCDC163 homolog)
- CCDC89 (coiled-coil domain containing 89)
- CD99 (CD99 molecule (Xg blood group))
- CDO1 (cysteine dioxygenase type 1)
- CERS1 (ceramide synthase 1)
- CHCHD2 (coiled-coil-helix-coiled-coil-helix domain containing 2)
- CHODL (chondrolectin)
- CNGA3 (cyclic nucleotide gated channel subunit alpha 3)
- CNPY1 (canopy FGF signaling regulator 1)
- COA5 (cytochrome c oxidase assembly factor 5)
- COL13A1 (collagen type XIII alpha 1 chain)
- CTNND2 (catenin delta 2)
- CYTL1 (cytokine like 1)
- DAAM2 (dishevelled associated activator of morphogenesis 2)
- DBX2 (developing brain homeobox 2)
- DCLK2 (doublecortin like kinase 2)
- DENND2A (DENN domain containing 2A)
- DNAAF19 (dynein axonemal assembly factor 19)
- DYNLT5 (dynein light chain Tctex-type family member 5)
- ETNPPL (ethanolamine-phosphate phospho-lyase)
- FAM187A (family with sequence similarity 187 member A)
- FEZ1 (fasciculation and elongation protein zeta 1)
- FMOD (fibromodulin)
- FNDC7 (fibronectin type III domain containing 7)
- GABARAPL2 (GABA type A receptor associated protein like 2)
- GDF1 (growth differentiation factor 1)
- GDPD2 (glycerophosphodiester phosphodiesterase domain containing 2)
- GET1 (guided entry of tail-anchored proteins factor 1)
- GSX2 (GS homeobox 2)
- H1-8 (H1.8 linker histone)
- HEPACAM (hepatic and glial cell adhesion molecule)
- HEPN1 (hepatocellular carcinoma, down-regulated 1)
- IFT46 (intraflagellar transport 46)
- IGDCC4 (immunoglobulin superfamily DCC subclass member 4)
- IL11RA (interleukin 11 receptor subunit alpha)
- IL17D (interleukin 17D)
- ITM2A (integral membrane protein 2A)
- ITM2C (integral membrane protein 2C)
- JAM2 (junctional adhesion molecule 2)
- KISS1 (KiSS-1 metastasis suppressor)
- KNCN (kinocilin)
- LGI1 (leucine rich glioma inactivated 1)
- LRRC34 (leucine rich repeat containing 34)
- LRRN2 (leucine rich repeat neuronal 2)
- LRRN3 (leucine rich repeat neuronal 3)
- MAGI2 (membrane associated guanylate kinase, WW and PDZ domain containing 2)
- MARCOL (MARCO like)
- MDH1B (malate dehydrogenase 1B)
- MLC1 (modulator of VRAC current 1)
- MRPS14 (mitochondrial ribosomal protein S14)
- NFASC (neurofascin)
- NLGN4X (neuroligin 4 X-linked)
- OTOS (otospiralin)
- PEX12 (peroxisomal biogenesis factor 12)
- PHKG1 (phosphorylase kinase catalytic subunit gamma 1)
- PON2 (paraoxonase 2)
- POU3F4 (POU class 3 homeobox 4)
- PPP1R15B (protein phosphatase 1 regulatory subunit 15B)
- PRCP (prolylcarboxypeptidase)
- PSD2 (pleckstrin and Sec7 domain containing 2)
- RBBP5 (RB binding protein 5, histone lysine methyltransferase complex subunit)
- RCBTB2 (RCC1 and BTB domain containing protein 2)
- RFX4 (regulatory factor X4)
- RGMA (repulsive guidance molecule BMP co-receptor a)
- S100B (S100 calcium binding protein B)
- SH3BGR (SH3 domain binding glutamate rich protein)
- SKP1 (S-phase kinase associated protein 1)
- SLC25A53 (solute carrier family 25 member 53)
- SLCO1C1 (solute carrier organic anion transporter family member 1C1)
- SNRPE (small nuclear ribonucleoprotein polypeptide E)
- SPAG16 (sperm associated antigen 16)
- SPATA3 (spermatogenesis associated 3)
- TBX5 (T-box transcription factor 5)
- TEX26 (testis expressed 26)
- THBS4 (thrombospondin 4)
- TMEM218 (transmembrane protein 218)
- TMEM231 (transmembrane protein 231)
- TMEM74 (transmembrane protein 74)
- TMEM81 (transmembrane protein 81)
- TMPRSS7 (transmembrane serine protease 7)
- TNMD (tenomodulin)
- TSC22D4 (TSC22 domain family member 4)
- TUBA1A (tubulin alpha 1a)
- USP2 (ubiquitin specific peptidase 2)
- WEE2 (WEE2 oocyte meiosis inhibiting kinase)
- ZCCHC18 (zinc finger CCHC-type containing 18)

Gene list: LINC01834
